GO term: meprin A complex
Species: Homo sapiens
Database: Gene Ontology annotations
Description: A protein complex that is located in the cell membrane, and is involved in the metabolism of peptides, including neuropeptides. The complex has metalloendopeptidase activity that catalyzes the hydrolysis of protein and peptide substrates, preferentially on carboxyl side of hydrophobic residues.
Identifier: GO:0017090
Synonyms: PABA peptide hydrolase complex
Parent terms: is a membrane protein complex
Aspect: cellular component
Evidence codes: IDA direct assay; IEA electronic annotation

Genes annotated directly (2):
- MEP1A (meprin A subunit alpha): part of, IDA PMID:9288916; IEA
- MEP1B (meprin A subunit beta): part of, IDA PMID:9288916; IEA
